regulation of endothelial cell differentiation (GO:0045601)
Mus musculus, miEAA, GO Annotations indirect mature

microRNAs (50):
- mmu-miR-17-3p
- mmu-miR-20a-5p
- mmu-miR-344d-3p
- mmu-miR-374b-5p
- mmu-miR-340-5p
- mmu-miR-29b-3p
- mmu-miR-669m-5p
- mmu-miR-466h-5p
- mmu-miR-344e-3p
- mmu-miR-503-5p
- mmu-miR-466l-5p
- mmu-miR-146a-5p
- mmu-miR-362-3p
- mmu-miR-677-5p
- mmu-miR-93-5p
- mmu-miR-122-5p
- mmu-miR-381-3p
- mmu-miR-410-3p
- mmu-miR-324-3p
- mmu-miR-27a-3p
- mmu-miR-466f-3p
- mmu-miR-466n-5p
- mmu-miR-126a-3p
- mmu-miR-709
- mmu-miR-369-3p
- mmu-miR-466i-5p
- mmu-miR-15a-5p
- mmu-miR-20b-5p
- mmu-miR-374c-5p
- mmu-miR-466f-5p
- mmu-miR-466m-5p
- mmu-miR-16-5p
- mmu-miR-466k
- mmu-miR-1933-3p
- mmu-miR-466f
- mmu-miR-329-3p
- mmu-miR-3473c
- mmu-miR-150-5p
- mmu-miR-539-3p
- mmu-miR-511-3p
- mmu-miR-26a-5p
- mmu-miR-467e-5p
- mmu-miR-106a-5p
- mmu-miR-17-5p
- mmu-miR-466j
- mmu-miR-466i-3p
- mmu-miR-499-5p
- mmu-miR-466d-5p
- mmu-let-7b-5p
- mmu-miR-467h
